# spermatoproteasome complex

Organism: Sus scrofa
Source: Gene Ontology annotations
Aspect: cellular component
Evidence codes: IBA biological aspect of ancestor; IEA electronic annotation; ISS sequence or structural similarity

A proteasome specifically found in mammalian testis. Contains the proteasome activator PA200 in the regulatory particle, and beta1i, beta2i, beta5i and/or alpha4s in the core (20S) subunit. Beta1i, beta2i and beta5i are inducible catalytic subunits, closely related to beta1, beta2 and beta5. Alpha4s is a sperm-specific 20S subunit, but unlike other alternative 20S subunits alpha4s lies in the outer alpha-ring and lacks catalytic activity.

Genes annotated directly (4):
- PSMA8 (proteasome 20S subunit alpha 8): part of, IEA
- PSMB10 (proteasome 20S subunit beta 10): part of, IEA
- PSMB8 (proteasome 20S subunit beta 8): part of, IEA; ISS
- PSME4 (proteasome activator subunit 4): part of, IBA; IEA

Identifier: GO:1990111
Parent terms: is a proteasome complex
